HUWE1 (Homo sapiens): relations recorded in curated interaction databases

HUWE1 interacts with A1BG (BIND) [PMID 16141075]; ABCG2 (BioGRID) [PMID 32645369]; ABL1 (BioGRID) [PMID 7968380]; ABRAXAS2 (IntAct/BioGRID) [PMID 19214193, 22863883]; ACACB (BioGRID) [PMID 25147182]; ACLY (BioGRID) [PMID 25147182]; ACO2 (BioGRID) [PMID 27684187]; ACTN4 (BioGRID) [PMID 25147182]; ACTR1A (BioGRID) [PMID 25147182]; ADNP (BioGRID) [PMID 35831314]; ADRM1 (BioGRID) [PMID 25147182]; AGR2 (BioGRID) [PMID 25147182, 30575818]; AHCY (BioGRID) [PMID 25147182]; AHNAK2 (IntAct/BioGRID) [PMID 26496610]; AHSA1 (BioGRID) [PMID 25147182]; AK2 (BioGRID) [PMID 25147182]; AKAP1 (BioGRID) [PMID 34079125]; AKAP9 (IntAct/BioGRID) [PMID 26496610]; ALDH3A2 (BioGRID) [PMID 25147182]; ALDOA (BioGRID) [PMID 25147182]; AMBRA1 (BioGRID) [PMID 30217973]; ANKRA2 (IntAct/BioGRID) [PMID 25752541]; ANLN (BioGRID) [PMID 31586073]; ANP32B (BioGRID) [PMID 25147182]; ANXA5 (BioGRID) [PMID 25147182].
HUWE1 interacts with AP3S2 (BioGRID) [PMID 25147182]; AR (BioGRID) [PMID 32814769]; ARF1 (BioGRID) [PMID 25147182]; ARHGAP36 (IntAct/BioGRID) [PMID 32203420]; ARHGEF7 (BioGRID) [PMID 35831314]; ARMC5 (BioGRID) [PMID 35687106]; ASXL1 (BioGRID) [PMID 36180891]; ASXL2 (BioGRID) [PMID 36180891]; ATG101 (BioGRID) [PMID 34502089]; ATG3 (BioGRID) [PMID 25147182]; ATM (BioGRID) [PMID 17478428, 22213803]; ATOH1 (BioGRID) [PMID 27542412]; ATP1A1 (BioGRID) [PMID 25147182]; ATP5F1A (BioGRID) [PMID 25147182]; ATP5F1B (BioGRID) [PMID 25147182]; ATP5F1C (BioGRID) [PMID 25147182]; ATXN3 (BioGRID) [PMID 30455355]; BABAM1 (IntAct) [PMID 19214193]; BAG6 (BioGRID) [PMID 24981174]; BAP1 (BioGRID) [PMID 34591877, 35446349]; BET1 (IntAct/BioGRID) [PMID 29568061]; BIRC3 (BioGRID) [PMID 30948266]; BLOC1S5 (BioGRID) [PMID 25147182]; BMAL1 (BioGRID) [PMID 29871923]; BPTF (BioGRID) [PMID 35831314].
HUWE1 interacts with BRCA1 (BioGRID) [PMID 24342616]; BRCC3 (BioGRID) [PMID 22863883]; BRD4 (BioGRID) [PMID 33567268]; BRD7 (BioGRID) [PMID 30940648]; BUB3 (BioGRID) [PMID 25147182]; C17orf75 (BioGRID) [PMID 25147182]; C18orf21 (IntAct/BioGRID) [PMID 26496610]; C1QBP (BioGRID) [PMID 25147182]; CA2 (BioGRID) [PMID 25147182]; CALM1 (BioGRID) [PMID 15840729]; CALM2 (BioGRID) [PMID 15840729]; CALM3 (BioGRID) [PMID 15840729]; CALR (IntAct/BioGRID) [PMID 25147182, 32814053, 35831314]; CANX (BioGRID) [PMID 25147182]; CAPNS1 (BioGRID) [PMID 25147182]; CAPZA1 (BioGRID) [PMID 25147182]; CAPZB (BioGRID) [PMID 25147182]; CARMIL1 (IntAct/BioGRID) [PMID 26496610]; CASP1 (BioGRID) [PMID 33099407]; CCDC8 (BioGRID) [PMID 24711643]; CCL1 (HPRD) [PMID 15989956]; CCNF (BioGRID) [PMID 33729478, 36114006]; CCT2 (BioGRID) [PMID 25147182]; CCT3 (BioGRID) [PMID 25147182]; CCT4 (BioGRID) [PMID 25147182].
HUWE1 interacts with CCT5 (BioGRID) [PMID 25147182]; CCT6A (BioGRID) [PMID 25147182]; CCT7 (BioGRID) [PMID 25147182]; CCT8 (BioGRID) [PMID 25147182]; CD274 (BioGRID) [PMID 32941674, 36376293]; CD2AP (BioGRID) [PMID 22863883]; CD74 (IntAct/BioGRID) [PMID 30833792]; CDC20 (IntAct/BioGRID) [PMID 26496610]; CDC5L (IntAct/BioGRID) [PMID 20467437]; CDC6 (BioGRID) [PMID 17567951]; CDCP1 (BioGRID) [PMID 34909679]; CDH1 (IntAct) [PMID 32814053]; CDK1 (BioGRID) [PMID 25147182]; CDK5RAP3 (BioGRID) [PMID 20164180]; CDK9 (BioGRID) [PMID 27684187]; CDKN2A (BIND/IntAct/BioGRID/HPRD) [PMID 15989956, 22561347, 26212014, 26496610, 28193319]; CDYL2 (IntAct/BioGRID) [PMID 26496610]; CEP250 (BioGRID) [PMID 23443559]; CFTR (IntAct/BioGRID) [PMID 26618866, 36012204]; CIC (BioGRID) [PMID 29844126]; CKB (BioGRID) [PMID 25147182]; CLEC16A (BioGRID) [PMID 36538041]; CLIC6 (IntAct) [PMID 35914814]; CLK2 (IntAct/BioGRID) [PMID 23602568]; CLTC (BioGRID) [PMID 25147182].
HUWE1 interacts with CLUAP1 (BioGRID) [PMID 29615496]; CNR2 (IntAct/BioGRID) [PMID 31616248]; COPB2 (BioGRID) [PMID 25147182]; COPE (BioGRID) [PMID 27684187]; COPG1 (BioGRID) [PMID 25147182]; COPS2 (IntAct) [PMID 19214193]; COPS3 (IntAct/BioGRID) [PMID 19214193, 35831314]; COPS4 (IntAct/BioGRID) [PMID 19214193, 35831314]; COPS5 (IntAct) [PMID 19214193]; COPS6 (IntAct/BioGRID) [PMID 19214193, 35831314]; COPS7A (IntAct) [PMID 19214193]; COPS8 (IntAct) [PMID 19214193]; CPT1A (IntAct/BioGRID) [PMID 26496610]; CREBBP (BioGRID) [PMID 32238831]; CRK (BioGRID) [PMID 25147182]; CRKL (BioGRID) [PMID 25147182]; CRY1 (BioGRID) [PMID 25756610]; CRY2 (BioGRID) [PMID 25756610]; CS (BioGRID) [PMID 25147182]; CSDE1 (BioGRID) [PMID 25147182]; CSE1L (BioGRID) [PMID 25147182]; CSNK2A2 (IntAct/BioGRID) [PMID 26496610]; CTNNB1 (BioGRID) [PMID 25147182, 27684187, 28137882]; CTSD (BioGRID) [PMID 25147182]; CTSL (BioGRID) [PMID 34709727].
HUWE1 interacts with CUL3 (IntAct/BioGRID) [PMID 21145461, 35563538]; CUL4B (BioGRID) [PMID 22038470, 25883150]; CYLD (BioGRID) [PMID 31067453]; CYP2C9 (BioGRID) [PMID 34079125]; DBT (BioGRID) [PMID 25147182]; DDB1 (IntAct/BioGRID) [PMID 19214193, 25147182, 25883150]; DDIT4 (BioGRID) [PMID 25147182, 34314700]; DDOST (BioGRID) [PMID 25147182]; DDX1 (BioGRID) [PMID 25147182]; DDX21 (BioGRID) [PMID 25147182]; DDX46 (BioGRID) [PMID 25147182]; DEPDC1B (IntAct/BioGRID) [PMID 32203420]; DERL1 (BioGRID) [PMID 28137758]; DHFR2 (BioGRID) [PMID 34079125]; DIRAS3 (BioGRID) [PMID 34079125]; DISC1 (IntAct) [PMID 31413325]; DLD (BioGRID) [PMID 25147182]; DLG1 (BioGRID) [PMID 25147182]; DLST (IntAct) [PMID 32814053]; DNAJA1 (BioGRID) [PMID 25147182]; DNAJA2 (IntAct/BioGRID) [PMID 26496610]; DNAJA3 (BioGRID) [PMID 25147182]; DNAJB1 (BioGRID) [PMID 25147182]; DNAJC8 (BioGRID) [PMID 25147182]; DPM1 (BioGRID) [PMID 25147182].
HUWE1 interacts with DPPA4 (BioGRID) [PMID 26687479]; DVL1 (BioGRID) [PMID 24643799]; DVL3 (BioGRID) [PMID 24643799]; DYRK1A (BioGRID) [PMID 31024071]; E2F4 (BioGRID) [PMID 35253629]; ECH1 (BioGRID) [PMID 25147182]; EEF1AKMT3 (BioGRID) [PMID 23349634]; EEF1B2 (BioGRID) [PMID 25147182]; EEF1D (BioGRID) [PMID 25147182]; EEF1E1 (BioGRID) [PMID 25147182]; EEF2 (BioGRID) [PMID 25147182]; EFTUD2 (BioGRID) [PMID 25147182, 35831314]; EGFR (BioGRID) [PMID 24797263, 32017279]; EIF1AY (BioGRID) [PMID 25147182]; EIF2S1 (BioGRID) [PMID 25147182]; EIF3E (BioGRID) [PMID 25147182]; EIF3F (BioGRID) [PMID 25147182]; EIF3I (BioGRID) [PMID 25147182]; EIF3M (BioGRID) [PMID 25147182]; EIF4A1 (BioGRID) [PMID 25147182]; EIF4A3 (BioGRID) [PMID 25147182]; EIF4E2 (BioGRID) [PMID 25147182]; EIF5 (BioGRID) [PMID 25147182]; EIF5A (BioGRID) [PMID 25147182]; ELL (IntAct/BioGRID) [PMID 26496610].
HUWE1 interacts with EMC1 (BioGRID) [PMID 27342126]; ENO1 (BioGRID) [PMID 25147182]; ENTREP1 (IntAct) [PMID 34927784]; EPB41L3 (BioGRID) [PMID 25147182]; EPHA1 (IntAct/BioGRID) [PMID 35384245]; EPRS1 (BioGRID) [PMID 25147182]; ERG (BioGRID) [PMID 27626314]; ERP29 (BioGRID) [PMID 25147182]; ESR1 (IntAct) [PMID 25604459]; ESR2 (BioGRID) [PMID 29509190]; ETS1 (BioGRID) [PMID 34900980]; EYA3 (BioGRID) [PMID 28675297]; EZH2 (IntAct/BioGRID) [PMID 26496610, 27634302]; FAF2 (IntAct/BioGRID) [PMID 18775313, 25147182]; FAM91A1 (BioGRID) [PMID 25147182]; FAP (BioGRID) [PMID 22939629]; FASN (BioGRID) [PMID 25147182]; FBXO6 (BioGRID) [PMID 22268729]; FBXO7 (BioGRID) [PMID 27503909]; FBXW11 (BioGRID) [PMID 25515538]; FBXW7 (BioGRID) [PMID 29346117]; FGF11 (BioGRID) [PMID 28027390]; FLT3 (IntAct/BioGRID) [PMID 35384245]; FOXB1 (IntAct/BioGRID) [PMID 25609649]; FURIN (IntAct/BioGRID) [PMID 26496610].
HUWE1 interacts with FZR1 (BioGRID) [PMID 33306668]; GABRA1 (BioGRID) [PMID 36030824]; GANAB (BioGRID) [PMID 25147182]; GAPDH (BioGRID) [PMID 25147182]; GDI2 (BioGRID) [PMID 25147182]; GET3 (BioGRID) [PMID 25147182]; GET4 (BioGRID) [PMID 25147182]; GIGYF2 (BioGRID) [PMID 25147182]; GNL1 (BioGRID) [PMID 26344197]; GNMT (BioGRID) [PMID 28205209]; GPI (BioGRID) [PMID 25147182]; GRWD1 (BioGRID) [PMID 29991511]; GTF2A1 (BioGRID) [PMID 25147182]; GTF3C3 (BioGRID) [PMID 35831314]; H2AC4 (BioGRID) [PMID 25147182]; H2AC8 (BioGRID) [PMID 25147182]; H2AX (BioGRID) [PMID 27146073]; H2BC21 (BioGRID) [PMID 25147182]; H2BC26 (BioGRID) [PMID 21846774]; HADHB (BioGRID) [PMID 25147182]; HAPSTR1 (IntAct/BioGRID) [PMID 25147182, 26496610, 33660365, 35776542]; HAPSTR2 (BioGRID) [PMID 36631436]; HAX1 (BioGRID) [PMID 32877691]; HDAC11 (IntAct/BioGRID) [PMID 23752268]; HDAC2 (BioGRID) [PMID 22016339].
HUWE1 interacts with HDAC3 (DIP) [PMID 20534529]; HDAC4 (BioGRID) [PMID 27684187]; HELZ2 (BioGRID) [PMID 34761308]; HERC5 (BioGRID) [PMID 35671810]; HMGB1 (BioGRID) [PMID 25147182]; HNRNPA2B1 (BioGRID) [PMID 25147182]; HNRNPH1 (BioGRID) [PMID 25147182]; HNRNPK (BioGRID) [PMID 25147182]; HNRNPL (BioGRID) [PMID 28611215]; HNRNPU (BioGRID) [PMID 25147182]; HP1BP3 (BioGRID) [PMID 35831314]; HSD17B10 (BioGRID) [PMID 25147182]; HSP90AA1 (BioGRID) [PMID 25147182]; HSP90AB1 (BioGRID) [PMID 25147182]; HSP90B1 (BioGRID) [PMID 25147182]; HSPA1A (BioGRID) [PMID 32687490]; HSPA1B (BioGRID) [PMID 32687490]; HSPA4 (BioGRID) [PMID 21298030, 25147182]; HSPA5 (BioGRID) [PMID 25147182]; HSPA7 (BioGRID) [PMID 32687490]; HSPA8 (IntAct/BioGRID) [PMID 27684187, 29568061, 32687490]; HSPB1 (IntAct/BioGRID) [PMID 25147182, 25277244]; HSPD1 (BioGRID) [PMID 25147182]; HSPH1 (BioGRID) [PMID 25147182]; HTT (IntAct/BioGRID) [PMID 26496610].
HUWE1 interacts with IDH3A (BioGRID) [PMID 25147182]; IFI16 (BioGRID) [PMID 25693804]; IFT172 (BioGRID) [PMID 35831314]; IFT56 (BioGRID) [PMID 33961781]; ILF2 (BioGRID) [PMID 25147182]; ILF3 (BioGRID) [PMID 25147182]; IMPDH2 (BioGRID) [PMID 25147182]; INS (BioGRID) [PMID 32457219]; IPO5 (BioGRID) [PMID 25147182]; KAT6A (BioGRID) [PMID 36180891]; KBTBD4 (BioGRID) [PMID 33417871, 35379950]; KCTD2 (IntAct/BioGRID) [PMID 26496610]; KDM1A (BioGRID) [PMID 34709266]; KDM3A (BioGRID) [PMID 26279298]; KDM4A (IntAct) [PMID 23871696]; KHSRP (BioGRID) [PMID 25147182]; KIAA1191 (IntAct/BioGRID) [PMID 26496610]; KIF13A (IntAct/BioGRID) [PMID 26496610]; KIF21A (BioGRID) [PMID 35831314]; KIF23 (BioGRID) [PMID 31586073]; KIF5B (BioGRID) [PMID 25147182]; KLF16 (IntAct/BioGRID) [PMID 26496610]; KLF4 (BioGRID) [PMID 28084302]; KPNA2 (BioGRID) [PMID 25147182]; KPNA3 (BioGRID) [PMID 35831314].
HUWE1 interacts with KPNA4 (BioGRID) [PMID 35831314]; KPNB1 (BioGRID) [PMID 25147182]; LAPTM5 (BIND/HPRD) [PMID 15231748]; LARP7 (BioGRID) [PMID 22863883]; LDHA (BioGRID) [PMID 25147182]; LDHB (BioGRID) [PMID 25147182]; LIMCH1 (BioGRID) [PMID 22939629, 31279706]; LMBR1L (BioGRID) [PMID 31073040]; LRRK2 (IntAct) [PMID 31046837]; LSM12 (BioGRID) [PMID 25147182]; LSM14B (IntAct/BioGRID) [PMID 26496610]; LSM4 (BioGRID) [PMID 22939629]; LUC7L2 (BioGRID) [PMID 25147182]; MACF1 (BioGRID) [PMID 22939629]; MACROH2A1 (BioGRID) [PMID 35831314]; MAF (BioGRID) [PMID 32842143]; MAFB (BioGRID) [PMID 31822558]; MAGEA1 (IntAct/BioGRID) [PMID 26496610]; MAGEA11 (BioGRID) [PMID 31980388, 33004795]; MAML1 (IntAct/BioGRID) [PMID 26496610]; MAP1B (BioGRID) [PMID 35777956]; MAP1LC3B (IntAct) [PMID 20562859]; MAP2K3 (IntAct/BioGRID) [PMID 31980649]; MAPK6 (IntAct/BioGRID) [PMID 26972000]; MAPRE2 (BioGRID) [PMID 25147182].
HUWE1 interacts with MARS1 (BioGRID) [PMID 25147182]; MCCC1 (BioGRID) [PMID 25147182]; MCCC2 (BioGRID) [PMID 25147182]; MCL1 (BIND/IntAct/DIP/BioGRID/HPRD) [PMID 15989957, 16213503, 19148187, 20007713, 20023629, 21298030 and 14 more]; MCM2 (BioGRID) [PMID 25147182]; MCM4 (BioGRID) [PMID 25147182]; MCM6 (BioGRID) [PMID 25147182]; MDH2 (BioGRID) [PMID 25147182]; MDM2 (BioGRID) [PMID 23652204, 30818224]; MED17 (HPRD) [PMID 14576168]; MED18 (HPRD) [PMID 12584197]; MED20 (IntAct/BioGRID) [PMID 25281560]; MED4 (BioGRID) [PMID 26344197]; MED8 (HPRD) [PMID 14576168]; METTL14 (IntAct/BioGRID) [PMID 29507755]; METTL3 (IntAct/BioGRID) [PMID 29507755]; MFN2 (BioGRID) [PMID 22748923, 30217973]; MIR548AJ1 (BioGRID) [PMID 25147182]; MKRN1 (BioGRID) [PMID 32460013]; MKRN3 (BioGRID) [PMID 32460013]; MOB3C (BioGRID) [PMID 37536630]; MOK (BioGRID) [PMID 23602568]; MRAS (BioGRID) [PMID 25022756]; MRE11 (BioGRID) [PMID 25147182]; MRFAP1 (BioGRID) [PMID 22038470].
HUWE1 interacts with MRTFB (BioGRID) [PMID 25147182]; MTHFD2 (BioGRID) [PMID 25147182]; MTMR7 (BioGRID) [PMID 28675297]; MUTYH (BioGRID) [PMID 24443563]; MYC (IntAct/BioGRID) [PMID 16269333, 17314511, 18488021, 26279298, 29467282, 31677785 and 3 more]; MYCBP2 (DIP) [PMID 20534529]; MYCN (BioGRID) [PMID 18488021]; MYH9 (IntAct/BioGRID) [PMID 25147182, 26496610]; MYL6B (BioGRID) [PMID 25147182]; MYOD1 (BioGRID) [PMID 22277673]; NACA (BioGRID) [PMID 25147182]; NANOG (BioGRID) [PMID 26687479]; NAP1L1 (BioGRID) [PMID 25147182]; NASP (BioGRID) [PMID 25147182]; NBEAL2 (IntAct) [PMID 29187380]; NCBP1 (BioGRID) [PMID 25147182]; NCKAP1 (BioGRID) [PMID 25147182]; NCL (BioGRID) [PMID 25147182]; NCLN (IntAct/BioGRID) [PMID 26496610]; NCOA4 (IntAct/BioGRID) [PMID 26496610]; NDUFA13 (IntAct/BioGRID) [PMID 26496610]; NDUFS3 (BioGRID) [PMID 25147182]; NDUFS5 (IntAct/BioGRID) [PMID 26496610]; NEK7 (IntAct) [PMID 32814053]; NEK9 (BioGRID) [PMID 25147182].
HUWE1 interacts with NF2 (BioGRID) [PMID 33058421]; NHLRC2 (BioGRID) [PMID 30397336]; NINL (BioGRID) [PMID 26485645]; NNT (IntAct/BioGRID) [PMID 26496610]; NONO (BioGRID) [PMID 25147182]; NOS2 (BioGRID) [PMID 23438482]; NPM1 (BioGRID) [PMID 25147182]; NR1D1 (IntAct/DIP/BioGRID) [PMID 20534529]; NR2C2 (BioGRID) [PMID 30463901]; NRIP1 (IntAct) [PMID 35914814]; NT5C2 (BioGRID) [PMID 35831314]; NTRK1 (BioGRID) [PMID 25921289]; NUCKS1 (BioGRID) [PMID 26344197]; NUDC (BioGRID) [PMID 25147182]; NUDT21 (BioGRID) [PMID 25147182]; OAT (BioGRID) [PMID 25147182]; OBSL1 (BioGRID) [PMID 31343991]; OGT (IntAct/BioGRID) [PMID 25147182, 26496610]; OLA1 (BioGRID) [PMID 25147182]; PAAF1 (IntAct) [PMID 19214193]; PAGE4 (BioGRID) [PMID 32698014]; PAICS (BioGRID) [PMID 25147182]; PAPOLA (BioGRID) [PMID 25147182]; PAQR9 (BioGRID) [PMID 31904842, 34474167]; PARP1 (BioGRID) [PMID 25147182, 35013556].
HUWE1 interacts with PC (BioGRID) [PMID 25147182]; PCBP1 (BioGRID) [PMID 25147182]; PCBP2 (BioGRID) [PMID 25147182]; PCCA (BioGRID) [PMID 25147182]; PCCB (BioGRID) [PMID 25147182]; PCF11 (BioGRID) [PMID 31980388]; PCMT1 (BioGRID) [PMID 25147182]; PCNA (BioGRID) [PMID 22203964, 25147182, 27146073]; PCNP (BioGRID) [PMID 25147182]; PCNT (IntAct) [PMID 35914814]; PDAP1 (BioGRID) [PMID 25147182]; PDE2A (BioGRID) [PMID 33087821]; PDHA1 (BioGRID) [PMID 25147182]; PDHB (BioGRID) [PMID 25147182]; PDIA6 (BioGRID) [PMID 25147182]; PEX3 (BioGRID) [PMID 34079125]; PGAM5 (BioGRID) [PMID 25147182]; PGK1 (BioGRID) [PMID 25147182]; PHAX (BioGRID) [PMID 26344197]; PHB1 (BioGRID) [PMID 25147182]; PHB2 (BioGRID) [PMID 25147182]; PHF21A (BioGRID) [PMID 34709266]; PHGDH (BioGRID) [PMID 25147182]; PIAS2 (BioGRID) [PMID 20624960]; PIH1D1 (BioGRID) [PMID 28515276].
HUWE1 interacts with PINK1 (BioGRID) [PMID 31300519]; PKM (BioGRID) [PMID 25147182]; PLEKHA4 (BioGRID) [PMID 31091453]; PMAIP1 (BioGRID) [PMID 21907705]; POLB (BioGRID) [PMID 19713937]; POLL (BioGRID) [PMID 22370481]; POU5F1 (BioGRID) [PMID 26687479]; PPARA (BioGRID) [PMID 29331071, 34474167]; PPIA (BioGRID) [PMID 25147182]; PPIE (BioGRID) [PMID 27684187]; PPIH (BioGRID) [PMID 25147182]; PPP1CA (BioGRID) [PMID 25147182]; PPP1R10 (BioGRID) [PMID 25147182]; PPP4R3A (BioGRID) [PMID 25147182]; PPP5C (BioGRID) [PMID 23652204]; PPT1 (BioGRID) [PMID 26217791]; PRDX4 (BioGRID) [PMID 25147182]; PRDX6 (BioGRID) [PMID 25147182]; PREX2 (BioGRID) [PMID 28205209, 30796242]; PRKAR1A (IntAct) [PMID 20195357]; PRKCB (IntAct/BioGRID) [PMID 31980649]; PRKCI (IntAct/BioGRID) [PMID 31980649]; PRKCZ (IntAct/BioGRID) [PMID 31980649]; PRKN (BioGRID) [PMID 35256949]; PRMT1 (BioGRID) [PMID 25147182, 34728620].
HUWE1 interacts with PRPF19 (BioGRID) [PMID 25147182]; PRPF8 (BioGRID) [PMID 22939629, 28515276]; PRSS1 (IntAct/BioGRID) [PMID 26496610]; PSAT1P1 (BioGRID) [PMID 25147182]; PSMA1 (BioGRID) [PMID 25147182]; PSMA2 (BioGRID) [PMID 25147182]; PSMA3 (BioGRID) [PMID 25147182]; PSMA4 (BioGRID) [PMID 25147182]; PSMA5 (BioGRID) [PMID 25147182]; PSMA6 (BioGRID) [PMID 25147182]; PSMA7 (IntAct/BioGRID) [PMID 19214193, 25147182]; PSMB7 (BioGRID) [PMID 25147182, 26344197]; PSMC1 (IntAct/BioGRID) [PMID 19214193, 25147182]; PSMC2 (IntAct/BioGRID) [PMID 19214193, 25147182]; PSMC3 (IntAct/BioGRID) [PMID 19214193, 25147182]; PSMC4 (IntAct/BioGRID) [PMID 19214193, 25147182]; PSMC5 (IntAct/BioGRID) [PMID 19214193, 25147182]; PSMC6 (BioGRID) [PMID 25147182]; PSMD1 (IntAct/BioGRID) [PMID 19214193, 25147182]; PSMD10 (IntAct) [PMID 19214193]; PSMD11 (IntAct/BioGRID) [PMID 19214193, 25147182]; PSMD12 (IntAct/BioGRID) [PMID 19214193, 25147182]; PSMD13 (BioGRID) [PMID 25147182]; PSMD14 (IntAct/BioGRID) [PMID 19214193, 24743594, 25147182]; PSMD2 (IntAct/BioGRID) [PMID 19214193, 25147182].
HUWE1 interacts with PSMD3 (IntAct/BioGRID) [PMID 19214193, 25147182]; PSMD4 (BioGRID) [PMID 23209776]; PSMD5 (IntAct) [PMID 19214193]; PSMD6 (IntAct/BioGRID) [PMID 19214193, 25147182]; PSMD7 (IntAct/BioGRID) [PMID 19214193, 25147182]; PSMD8 (BioGRID) [PMID 25147182]; PSME1 (BioGRID) [PMID 25147182]; PSME3 (BioGRID) [PMID 25147182]; PTOV1 (BioGRID) [PMID 34654719]; PTP4A3 (IntAct/BioGRID) [PMID 27880917, 28675297]; PTPRM (BioGRID) [PMID 28675297]; PXMP2 (BioGRID) [PMID 34079125]; PYGL (BioGRID) [PMID 25147182]; PYHIN1 (IntAct/BioGRID) [PMID 25665578, 28077445]; QARS1 (BioGRID) [PMID 25147182]; RABEP2 (BioGRID) [PMID 22863883]; RAC1 (IntAct/BioGRID) [PMID 31980649]; RACK1 (BioGRID) [PMID 25147182]; RAD23A (BioGRID) [PMID 19013454]; RAD51D (IntAct/BioGRID) [PMID 26496610]; RAF1 (BioGRID) [PMID 25022756]; RALY (BioGRID) [PMID 35831314]; RANGAP1 (BioGRID) [PMID 22939629]; RANP1 (BioGRID) [PMID 25147182]; RARA (BioGRID) [PMID 25147182].
HUWE1 interacts with RASSF1 (BioGRID) [PMID 21910689]; RB1CC1 (IntAct/BioGRID) [PMID 26496610]; RBBP4 (BioGRID) [PMID 25147182]; RBBP7 (BioGRID) [PMID 25147182, 29738775]; RBM10 (IntAct/BioGRID) [PMID 26496610]; RCOR1 (BioGRID) [PMID 34709266]; RECQL4 (BioGRID) [PMID 29229926]; RFC5 (BioGRID) [PMID 25147182]; RFXANK (IntAct/BioGRID) [PMID 25752541]; RIPK4 (IntAct/BioGRID) [PMID 26972000]; RMC1 (IntAct/BioGRID) [PMID 33144569]; RMND5A (BioGRID) [PMID 29911972]; RNF11 (BIND/BioGRID/HPRD) [PMID 15231748, 31985874]; RNF123 (BioGRID) [PMID 29676528]; RNF146 (IntAct) [PMID 21799911]; RNF185 (BioGRID) [PMID 32738194]; RNF20 (IntAct) [PMID 19214193]; RP2 (BioGRID) [PMID 35569519]; RPA2 (BioGRID) [PMID 25147182]; RPL10A (BioGRID) [PMID 25147182]; RPL12 (BioGRID) [PMID 25147182]; RPL13 (BioGRID) [PMID 25147182]; RPL13A (BioGRID) [PMID 25147182]; RPL15 (BioGRID) [PMID 25147182]; RPL18 (BioGRID) [PMID 25147182].
HUWE1 interacts with RPL22 (BioGRID) [PMID 25147182]; RPL23 (BioGRID) [PMID 25147182]; RPL27 (BioGRID) [PMID 25147182]; RPL27A (BioGRID) [PMID 25147182]; RPL3 (BioGRID) [PMID 25147182]; RPL30 (IntAct/BioGRID) [PMID 30021884]; RPL4 (BioGRID) [PMID 25147182]; RPL5 (BioGRID) [PMID 25147182]; RPL6 (BioGRID) [PMID 25147182]; RPL7A (BioGRID) [PMID 25147182]; RPL7P32 (BioGRID) [PMID 25147182]; RPL8 (BioGRID) [PMID 25147182]; RPLP0 (BioGRID) [PMID 25147182]; RPN2 (BioGRID) [PMID 36168628]; RPP30 (BioGRID) [PMID 25147182]; RPRD1B (BioGRID) [PMID 25147182]; RPS10 (BioGRID) [PMID 25147182]; RPS13 (BioGRID) [PMID 25147182]; RPS14 (BioGRID) [PMID 25147182]; RPS15A (BioGRID) [PMID 25147182]; RPS16 (BioGRID) [PMID 25147182]; RPS17 (BioGRID) [PMID 25147182]; RPS18 (BioGRID) [PMID 25147182]; RPS19 (BioGRID) [PMID 25147182]; RPS23 (BioGRID) [PMID 25147182].
HUWE1 interacts with RPS24 (BioGRID) [PMID 25147182]; RPS25 (BioGRID) [PMID 25147182]; RPS27A (BioGRID) [PMID 35271311]; RPS3 (BioGRID) [PMID 25147182]; RPS3A (BioGRID) [PMID 25147182]; RPS4X (BioGRID) [PMID 25147182]; RPS7 (BioGRID) [PMID 25147182]; RPS8 (BioGRID) [PMID 25147182]; RPS9 (BioGRID) [PMID 25147182]; RTN4 (BioGRID) [PMID 25147182]; RTRAF (BioGRID) [PMID 25147182]; RUFY1 (BioGRID) [PMID 36282215]; RUVBL1 (BioGRID) [PMID 25147182]; RUVBL2 (BioGRID) [PMID 25147182]; SAP30BP (BioGRID) [PMID 25147182]; SCNN1A (BioGRID) [PMID 28137758]; SEM1 (IntAct/BioGRID) [PMID 24811749]; SERBP1 (BioGRID) [PMID 25147182]; SERINC5 (BioGRID) [PMID 35474067]; SET (BioGRID) [PMID 25147182]; SF3A1 (BioGRID) [PMID 25147182]; SF3A3 (BioGRID) [PMID 25147182]; SF3B3 (BioGRID) [PMID 25147182]; SFPQ (BioGRID) [PMID 25147182]; SFXN3 (IntAct/BioGRID) [PMID 26496610].
HUWE1 interacts with SHMT2 (BioGRID) [PMID 25147182]; SHOC2 (BioGRID) [PMID 25022756, 26519477, 34553755]; SINHCAF (BioGRID) [PMID 22865885]; SIRT6 (BioGRID) [PMID 34244565]; SIRT7 (BioGRID) [PMID 22586326]; SLC15A3 (IntAct/BioGRID) [PMID 30833792]; SLC16A11 (IntAct) [PMID 28666119]; SLC25A19 (IntAct/BioGRID) [PMID 26496610]; SLC25A3 (BioGRID) [PMID 25147182]; SLC25A5 (BioGRID) [PMID 25147182]; SLC25A6 (BioGRID) [PMID 25147182]; SLX1A (IntAct/BioGRID) [PMID 19596235]; SLX1B (IntAct/BioGRID) [PMID 19596235]; SMAD2 (HPRD) [PMID 15231748]; SMAD9 (BIND/HPRD) [PMID 15231748]; SMARCA5 (BioGRID) [PMID 35831314]; SMARCAD1 (BioGRID) [PMID 35831314]; SMARCB1 (IntAct) [PMID 30108113]; SMU1 (BioGRID) [PMID 29507117]; SND1 (BioGRID) [PMID 25147182]; SNRNP200 (BioGRID) [PMID 22939629, 35831314]; SNRPA (BioGRID) [PMID 35271311]; SNRPA1 (BioGRID) [PMID 25147182]; SNRPB (BioGRID) [PMID 25147182]; SNRPD3 (BioGRID) [PMID 25147182].
HUWE1 interacts with SOD1 (IntAct/BioGRID) [PMID 29128334]; SPAG9 (BioGRID) [PMID 22863883]; SPHK1 (IntAct) [PMID 25216046]; SPRTN (BioGRID) [PMID 23254330]; SPTB (IntAct/BioGRID) [PMID 30021884]; SRP14 (BioGRID) [PMID 25147182]; SRRM1 (BioGRID) [PMID 35831314]; SRSF1 (BioGRID) [PMID 25147182]; SRSF2 (BioGRID) [PMID 25147182]; SRSF3 (BioGRID) [PMID 25147182]; SRSF4 (BioGRID) [PMID 35831314]; SRSF5 (BioGRID) [PMID 25147182]; SRSF6 (BioGRID) [PMID 35831314]; SSB (BioGRID) [PMID 25147182]; SSR1 (IntAct/BioGRID) [PMID 25147182, 26496610]; SSR4 (BioGRID) [PMID 25147182]; STAT1 (BioGRID) [PMID 25147182]; STAU1 (BioGRID) [PMID 30948266]; STIP1 (BioGRID) [PMID 33239621]; STK38L (IntAct) [PMID 30108113]; STK4 (IntAct) [PMID 23386615]; STMN1 (BioGRID) [PMID 25147182]; STRAP (BioGRID) [PMID 25147182]; SUB1 (BioGRID) [PMID 25147182]; SUMO2 (BioGRID) [PMID 32786267].
HUWE1 interacts with SWSAP1 (IntAct) [PMID 31665741]; TARS1 (BioGRID) [PMID 25147182]; TBL1X (BioGRID) [PMID 22939629]; TBP (BioGRID) [PMID 26393420]; TCF21 (BIND) [PMID 15989957]; TCP1 (BioGRID) [PMID 25147182]; TEAD2 (IntAct/BioGRID) [PMID 25609649]; TES (BioGRID) [PMID 28378594]; TEX101 (IntAct/BioGRID) [PMID 30097533]; TFCP2 (IntAct) [PMID 20195357]; TFRC (BioGRID) [PMID 25147182]; TGFB1 (BioGRID) [PMID 27684187]; TIPARP (BioGRID) [PMID 35439318]; TIPRL (BioGRID) [PMID 25147182]; TMPO (BioGRID) [PMID 28902428]; TMPRSS2 (BioGRID) [PMID 34709727]; TNS2 (IntAct/BioGRID) [PMID 25814554]; TNS3 (BioGRID) [PMID 28675297]; TOMM22 (IntAct/BioGRID) [PMID 29568061]; TOP3B (BioGRID) [PMID 35748872]; TOX4 (BioGRID) [PMID 25147182]; TP53 (BIND/IntAct/BioGRID/HPRD) [PMID 15989956, 22552282, 31570706]; TPI1P1 (BioGRID) [PMID 25147182]; TPT1 (BioGRID) [PMID 28846114]; TPTE2 (BioGRID) [PMID 28675297].
HUWE1 interacts with TRDMT1 (BIND) [PMID 15989956]; TRIM23 (BioGRID) [PMID 35844135]; TRIM25 (BioGRID) [PMID 29117863]; TRIM28 (BioGRID) [PMID 25147182, 29955894]; TRIM37 (BioGRID) [PMID 35921902]; TRIM67 (BioGRID) [PMID 36215168]; TRIP4 (BioGRID) [PMID 27684187]; TRPA1 (IntAct/BioGRID) [PMID 30021884]; TUBA1C (BioGRID) [PMID 25147182, 35831314]; TUBB (BioGRID) [PMID 25147182]; TUBB2A (BioGRID) [PMID 25147182]; TUBB4B (BioGRID) [PMID 25147182, 35831314]; TUFM (BioGRID) [PMID 25147182]; TUT1 (BioGRID) [PMID 25147182]; TXNDC9 (BioGRID) [PMID 22863883, 25147182]; TXNIP (BioGRID) [PMID 29378950]; U2AF2 (BioGRID) [PMID 26344197]; UBA1 (BioGRID) [PMID 25147182]; UBA52 (BioGRID) [PMID 35271311]; UBB (BioGRID) [PMID 25147182, 35271311]; UBC (BioGRID) [PMID 17550899, 23314748, 25147182, 25723849, 28190767, 28943312 and 2 more]; UBE2D1 (BioGRID) [PMID 9575161, 15989956, 16269333, 18488021, 22016339, 25723849 and 1 more]; UBE2D2 (BioGRID) [PMID 16213503, 25723849, 26393420, 26949039, 29643511, 34314700 and 1 more]; UBE2D3 (BioGRID) [PMID 20624960, 25723849]; UBE2E3 (IntAct) [PMID 19549727].
HUWE1 interacts with UBE2G1 (BioGRID) [PMID 22016339]; UBE2L3 (BioGRID) [PMID 9575161, 19713937, 20007713, 23652204, 25723849, 27146073 and 6 more]; UBE2L6 (BioGRID) [PMID 27684187]; UBE2M (BioGRID) [PMID 28581483]; UBE2Q2 (BioGRID) [PMID 35199132]; UBE2T (BioGRID) [PMID 33542213]; UBL4A (IntAct/BioGRID) [PMID 19615732, 25147182]; UBXN1 (IntAct/BioGRID) [PMID 18775313]; UCHL5 (BioGRID) [PMID 25147182, 34761751]; UFD1 (BioGRID) [PMID 25147182]; UNC45A (BioGRID) [PMID 25147182]; UNK (BioGRID) [PMID 25737280]; UQCRC2 (IntAct/BioGRID) [PMID 26496610]; USO1 (BioGRID) [PMID 25147182]; USP15 (BioGRID) [PMID 25147182]; USP18 (BioGRID) [PMID 29285303]; USP4 (IntAct/BioGRID) [PMID 21522127]; USP49 (IntAct/BioGRID) [PMID 19615732]; USP50 (IntAct/BioGRID) [PMID 19615732]; USP7 (IntAct/BioGRID) [PMID 19615732, 25147182, 26496610, 27934968]; USP9X (IntAct/DIP/BioGRID) [PMID 20023629, 21907705, 35831314]; USP9Y (IntAct) [PMID 19214193]; UTP23 (IntAct/BioGRID) [PMID 26496610]; VAMP2 (BioGRID) [PMID 26496610]; VAMP3 (IntAct) [PMID 26496610].
HUWE1 interacts with VARS1 (BioGRID) [PMID 35831314]; VCP (BioGRID) [PMID 23383273, 25147182]; VCPIP1 (IntAct/BioGRID) [PMID 19615732]; VHL (BioGRID) [PMID 27517496]; VIRMA (BioGRID) [PMID 29507755]; WBP2 (BioGRID) [PMID 27578003]; WDR70 (BioGRID) [PMID 35831314]; WDR82 (BioGRID) [PMID 25147182]; WDR91 (IntAct/BioGRID) [PMID 26496610]; WIPI2 (BioGRID) [PMID 25147182, 30340022]; WWOX (BioGRID) [PMID 25147182]; XPO1 (BioGRID) [PMID 25147182]; XRCC5 (BioGRID) [PMID 25147182]; YWHAE (BioGRID) [PMID 25147182]; YWHAG (BioGRID) [PMID 25147182]; YWHAH (BioGRID) [PMID 25147182]; YWHAZ (BioGRID) [PMID 25147182]; ZBTB17 (BioGRID) [PMID 16269333, 26212014]; ZBTB33 (BioGRID) [PMID 25147182]; ZBTB7A (BioGRID) [PMID 26446488]; ZCCHC2 (BioGRID) [PMID 31677785]; ZDHHC5 (IntAct) [PMID 31402609]; ZNF326 (BioGRID) [PMID 35831314]; ZRANB1 (BioGRID) [PMID 35944360]; ZUP1 (BioGRID) [PMID 29563501].
HUWE1 is in a complex with CDKN2A (CORUM) [PMID 15989956]; NPM1 (CORUM) [PMID 15989956].